Organism: Saccharomyces cerevisiae S288C
Source: Saccharomyces Genome Database phenotype annotations

Genes whose perturbation gives this phenotype (21):
- ALG12 (dolichyl-P-Man:Man(7)GlcNAc(2)-PP-dolichol alpha-1,6-mannosyltransferase): null, heterozygous diploid, systematic mutation set PMID:24035500
- APM2 (Apm2p): null, heterozygous diploid, systematic mutation set PMID:24035500
- AVO1 (Avo1p): null, heterozygous diploid, systematic mutation set PMID:24035500
- CDC20 (ubiquitin-protein transferase activating protein CDC20): null, heterozygous diploid, systematic mutation set PMID:24035500
- GPI14 (glycosylphosphatidylinositol-alpha 1,4 mannosyltransferase I): null, heterozygous diploid, systematic mutation set PMID:24035500
- KOG1 (ubiquitin-binding TORC1 subunit KOG1): null, heterozygous diploid, systematic mutation set PMID:24035500
- LST8 (TOR complex subunit LST8): null, heterozygous diploid, systematic mutation set PMID:24035500
- MUP3 (Mup3p): null, heterozygous diploid, systematic mutation set PMID:24035500
- NDE1 (NADH-ubiquinone reductase (H(+)-translocating) NDE1): null, heterozygous diploid, systematic mutation set PMID:24035500
- PDR1 (drug-responsive transcription factor PDR1): null, heterozygous diploid, systematic mutation set PMID:24035500
- PRS1 (ribose phosphate diphosphokinase subunit PRS1): null, heterozygous diploid, systematic mutation set PMID:24035500
- RBK1 (putative ribokinase): null, heterozygous diploid, systematic mutation set PMID:24035500
- SLM1 (phosphatidylinositol 4,5-bisphosphate-binding protein): null, heterozygous diploid, systematic mutation set PMID:24035500
- SMC1 (cohesin subunit SMC1): null, heterozygous diploid, systematic mutation set PMID:24035500
- TCO89 (Tco89p): null, heterozygous diploid, systematic mutation set PMID:24035500
- TOR1 (phosphatidylinositol kinase-related protein kinase TOR1): null, heterozygous diploid, systematic mutation set PMID:24035500
- TOR2 (phosphatidylinositol kinase-related protein kinase TOR2): null, heterozygous diploid, systematic mutation set PMID:24035500
- TSC11 (TORC2 complex subunit TSC11): null, heterozygous diploid, systematic mutation set PMID:24035500
- XDJ1 (Xdj1p): null, heterozygous diploid, systematic mutation set PMID:24035500
- YBL065W: null, heterozygous diploid, systematic mutation set PMID:24035500
- YPK1 (serine/threonine protein kinase YPK1): null, heterozygous diploid, systematic mutation set PMID:24035500

Phenotype: haploinsufficient (NVP-BHS345)
Parent terms: is a haploinsufficient
